# leukocyte activation involved in immune response

Organism: Gallus gallus
Source: Gene Ontology annotations
Aspect: biological process
Evidence codes: IEA electronic annotation; ISS sequence or structural similarity

A change in morphology and behavior of a leukocyte resulting from exposure to a specific antigen, mitogen, cytokine, cellular ligand, or soluble factor, leading to the initiation or perpetuation of an immune response.

Genes annotated directly (2):
- RAB44 (RAB44, member RAS oncogene family): involved in, IEA
- SYK (spleen associated tyrosine kinase): involved in, ISS

Further genes annotated to more specific terms (53):
- NBN (nibrin)
- KIAA1841 (KIAA1841)
- VAMP7 (vesicle associated membrane protein 7)
- IFNW1 (interferon omega 1)
- GRP (gastrin releasing peptide)
- LOC121106526 (interferon type A1/A2-like)
- A0A8V0XN35
- IL10 (interleukin 10)
- EOMES (eomesodermin)
- MTOR (mechanistic target of rapamycin)
- A0A8V1A3Y0
- A0A8V0ZRJ7
- SLC18A2 (solute carrier family 18 member A2)
- MYB (MYB proto-oncogene, transcription factor)
- A0A8V0YIF6
- LOC100858177 (interferon type A1/A2-like)
- IFNKL1 (interferon kappa-like 1)
- IFNA3 (interferon)
- CD74 (CD74 molecule)
- TREM2 (triggering receptor expressed on myeloid cells 2)
- PLXNA1 (plexin A1)
- IRF4 (interferon regulatory factor 4)
- GATA3 (GATA binding protein 3)
- SBNO2 (strawberry notch homolog 2)
- KMT2A (lysine methyltransferase 2A)
- CLNK (cytokine dependent hematopoietic cell linker)
- A0A8V0Y5L9
- NR4A3 (nuclear receptor subfamily 4 group A member 3)
- CHST4 (carbohydrate sulfotransferase 4)
- SEMA6D (semaphorin 6D)
- STX11 (syntaxin 11)
- DNASE1L3 (deoxyribonuclease 1 like 3)
- CD244 (CD244 molecule)
- LOC768614 (interferon type A3-like)
- RNF8 (ring finger protein 8)
- ENPP3 (ectonucleotide pyrophosphatase/phosphodiesterase 3)
- HSPD1 (heat shock protein family D (Hsp60) member 1)
- CHGA (chromogranin A)
- ENTPD7 (ectonucleoside triphosphate diphosphohydrolase 7)
- INFG (interferon gamma)
- DOCK2 (dedicator of cytokinesis 2)
- NFKBIZ (NFKB inhibitor zeta)
- TBX21 (T-box transcription factor 21)
- A0A8V0XYT6
- A0A8V0YIQ0
- OVOB (ovomucin subunit beta)
- A0A8V0Y5K4
- LOC776018 (interferon type A1/A2-like)
- DNASE1 (deoxyribonuclease 1)
- GNAI1 (G protein subunit alpha i1)
- STAT4 (signal transducer and activator of transcription 4)
- KIT (KIT proto-oncogene, receptor tyrosine kinase)
- OVOA (ovomucin subunit alpha)

Identifier: GO:0002366
Parent terms: is a cell activation involved in immune response; is a leukocyte activation
Child terms with annotated genes: myeloid cell activation involved in immune response (21); basophil activation involved in immune response (2); macrophage activation involved in immune response (8); lymphocyte activation involved in immune response (33)
